Organism: Rattus norvegicus
Source: miEAA, GO Annotations indirect mature

microRNAs (2):
rno-miR-30e-5p, rno-miR-27a-5p

microRNA set: diet induced thermogenesis (GO:0002024)
